Set: rarg
Species: Homo sapiens
Database: Harmonizome dataset GeneRIF Biological Term Annotations
Description: retinoic acid receptor, gamma. This gene encodes a retinoic acid receptor that belongs to the nuclear hormone receptor family. Retinoic acid receptors (RARs) act as ligand-dependent transcriptional regulators. When bound to ligands, RARs activate transcription by binding as heterodimers to the retinoic acid response elements (RARE) found in the promoter regions of the target genes. In their unbound form, RARs repress transcription of their target genes. RARs are involved in various biological processes, including limb bud development, skeletal growth, and matrix homeostasis. Alternatively spliced transcript variants encoding different isoforms have been found for this gene. [provided by RefSeq, Aug 2011] (NCBI Entrez Gene Database, 5916)
Set type: biological term
Association: gene-biological term associations from literature-supported statements describing functions of genes
Measurement: association by literature curation

Genes (9):
- TOP2B (DNA topoisomerase II beta)
- RARB (retinoic acid receptor beta)
- RARA (retinoic acid receptor alpha)
- TRIM5 (tripartite motif containing 5)
- TLR3 (toll like receptor 3)
- RIGI (RNA sensor RIG-I)
- RXRA (retinoid X receptor alpha)
- RARG (retinoic acid receptor gamma)
- NR5A2 (nuclear receptor subfamily 5 group A member 2)
